Gene group: Ring finger proteins (RNF)
Species: Homo sapiens
Database: HGNC gene groups
Description: In molecular biology, a RING (Really Interesting New Gene) finger domain is a protein structural domain of zinc finger type which contains a Cys 3 HisCys 4 amino acid motif which binds two zinc cations. This protein domain contains from 40 to 60 amino acids. Many proteins containing a RING finger play a key role in the ubiquitination pathway.
Identifier: HGNC group 58
Parent terms: subgroup of Zinc fingers

Members (310):
AMFR, ANAPC11, ANKIB1, ARIH1, ARIH2, ARK2C, BARD1, BFAR, BIRC2, BIRC3, BIRC7, BIRC8, BMI1, BRAP, BRCA1, CBL, CBLB, CBLC, CBLL1, CBLL2, CCNB1IP1, CGRRF1, CHFR, CNOT4, COP1,
CUL9, DCST1, DTX1, DTX2, DTX3, DTX3L, DTX4, DZIP3, HDAC6, HLTF, LNX1, LNX2, LONRF1, LONRF2, LONRF3, LRSAM1, LTN1, MAP3K1, MARCHF1, MARCHF10, MARCHF11, MARCHF2, MARCHF3, MARCHF4, MARCHF5,
MARCHF6, MARCHF7, MARCHF8, MARCHF9, MDM2, MDM4, MEX3A, MEX3B, MEX3C, MEX3D, MGRN1, MIB1, MIB2, MID1, MID2, MKRN1, MKRN2, MKRN3, MKRN4P, MKRN5P, MKRN6P, MKRN7P, MKRN8P, MKRN9P, MNAT1,
MSL2, MUL1, MYCBP2, MYLIP, NEURL1, NEURL1B, NEURL3, NFX1, NFXL1, NHLRC1, NSMCE1, OBI1, PCGF1, PCGF2, PCGF3, PCGF5, PCGF6, PCGF7P, PDZRN3, PDZRN4, PEX10, PEX2, PHRF1, PJA1, PJA2,
PML, PRKN, RAD18, RAG1, RAPSN, RBBP6, RBCK1, RBX1, RC3H1, RC3H2, RCHY1, RFFL, RFPL1, RFPL2, RFPL3, RFPL4A, RFPL4AL1, RFPL4B, RFWD3, RING1, RLIM, RNF10, RNF103, RNF11, RNF111,
RNF112, RNF113A, RNF113B, RNF114, RNF115, RNF121, RNF122, RNF123, RNF125, RNF126, RNF128, RNF13, RNF130, RNF133, RNF135, RNF138, RNF139, RNF14, RNF141, RNF144A, RNF144B, RNF145, RNF146, RNF148, RNF149,
RNF150, RNF151, RNF152, RNF157, RNF166, RNF167, RNF168, RNF169, RNF17, RNF170, RNF175, RNF180, RNF181, RNF182, RNF183, RNF185, RNF186, RNF187, RNF19A, RNF19B, RNF2, RNF20, RNF207, RNF208, RNF212,
RNF212B, RNF213, RNF214, RNF215, RNF216, RNF217, RNF220, RNF222, RNF223, RNF224, RNF225, RNF227, RNF228, RNF24, RNF25, RNF26, RNF31, RNF32, RNF34, RNF38, RNF39, RNF4, RNF40, RNF41, RNF43,
RNF44, RNF5, RNF6, RNF7, RNF8, RNFT1, RNFT2, RSPRY1, SCAF11, SH3RF1, SH3RF2, SH3RF3, SHPRH, SIAH1, SIAH2, SYVN1, TOPORS, TRAF2, TRAF3, TRAF4, TRAF5, TRAF6, TRAF7, TRAIP, TRIM10,
TRIM11, TRIM13, TRIM15, TRIM17, TRIM2, TRIM21, TRIM22, TRIM23, TRIM24, TRIM25, TRIM26, TRIM27, TRIM28, TRIM3, TRIM31, TRIM32, TRIM33, TRIM34, TRIM35, TRIM36, TRIM37, TRIM38, TRIM39, TRIM4, TRIM40,
TRIM41, TRIM42, TRIM43, TRIM43B, TRIM45, TRIM46, TRIM47, TRIM48, TRIM49, TRIM49B, TRIM49C, TRIM49D1, TRIM49D2, TRIM5, TRIM50, TRIM51, TRIM52, TRIM54, TRIM55, TRIM56, TRIM58, TRIM59, TRIM6, TRIM60, TRIM61,
TRIM62, TRIM63, TRIM64, TRIM64B, TRIM64C, TRIM65, TRIM67, TRIM68, TRIM69, TRIM7, TRIM71, TRIM72, TRIM73, TRIM74, TRIM75, TRIM77, TRIM8, TRIM9, TRIML1, TTC3, UBOX5, UHRF1, UHRF2, UNKL, VPS11,
VPS41, VPS8, XIAP, ZFTRAF1, ZNF598, ZNRF1, ZNRF2, ZNRF3, ZNRF4, ZSWIM2
